dopamine metabolic process (GO:0042417)
Drosophila melanogaster, FlyEnrichr library GO Biological Process 2018

Set type: genes annotated to a Gene Ontology biological process

Genes (11):
CG5235, DJ-1alpha, e, Manf, olf413, ple, PPO1, PPO2, PPO3, t, Tbh
